melena
Mus musculus (genes given as human orthologs), Harmonizome dataset MPO Gene-Phenotype Associations

The passage of blackish, tarry feces associated with gastrointestinal hemorrhage. Melena occurs if the blood remains in the colon long enough for it to be broken down by colonic bacteria. One degradation product, hematin, imbues the stool with a blackish color. Thus, melena generally occurs with bleeding from the upper gastrointestinal tract (e.g., sotmach ulcers or duodenal ulcers), since the blood usually remains in the gut for a longer period of time than with lower gastrointestinal bleeding. (Human Phenotype Ontology, HP_0002249)

Link: http://www.informatics.jax.org/searches/Phat.cgi?id=MP:0003292
Set type: phenotype
Association: gene-phenotype associations from phenotyping studies of knockout mice
Measurement: association by various assays depending on phenotype

Genes (4):
- APC (APC regulator of Wnt signaling pathway)
- FOXP3 (forkhead box P3)
- MUC2 (mucin 2, oligomeric mucus/gel-forming)
- VWF (von Willebrand factor)
